Familial Cutaneous Collagenoma
Rattus norvegicus, Rat Genome Database disease ontology annotations

Identifier: DOID:9006066
Parent terms: is a collagen disease; is a Skin Neoplasms; is a Hereditary Neoplastic Syndromes
Evidence codes: ISO sequence orthology

Genes annotated directly (1):
- Lemd3 (LEM domain containing 3): ISO PMID:17223882
